Phenotype: Abnormality of the testis size
Species: Homo sapiens
Database: Human Phenotype Ontology gene annotations
Description: An anomaly of the size of the testicle (the male gonad).
Identifier: HP:0045058
Parent terms: is a Abnormal testis morphology
Child terms with annotated genes: Macroorchidism (21); Aplasia/Hypoplasia of the testes (218)

Genes in whose patients this phenotype was looked for and not seen (1):
- NUP210L (nucleoporin 210 like): spermatogenic failure 97 (OMIM:621057, 0/1)

Further genes annotated to more specific terms (235):
FANCB, DAZ2, GLI2, RLIM, FANCC, GNRHR, CTDP1, ARL6, EMX2, XRCC2, H4C5, FAM111A, GBA2, KISS1, PMM2, FANCG, KLHL10, BBIP1, MBTPS2, TERB1, GNRH1, WRN, FANCM, NHLH2, RAB18,
BBS5, DAZ3, GDF6, MAGEL2, FANCA, OTX2, KCNJ6, PHF8, SPRY4, FANCE, SOX3, SYCP3, RBMY1A1, SAMD9, SLX4, DCAF17, SYCE1, FANCI, B4GAT1, TSPY1, ATRX, RFWD3, PROK2, SDCCAG8, CFAP418,
CUL7, SRA1, RBMX, PDE11A, SATB2, BBS1, IL17RD, DNAH10, CEP19, TACR3, FANCF, PROP1, MECP2, CEP290, NANOS1, GLI3, DCC, CUL4B, NDNF, MOV10L1, TDRD9, HDAC8, CCDC141, CT55, FOXA2,
RPL10, STAG3, TERB2, HESX1, TAC3, FBXO43, NR0B1, SHOC1, PDHA2, REL, DKC1, CYB5A, FAAP100, TRIM32, BRCA2, SOX9, CHRM3, FMR1, SEMA3A, GATA4, PHGDH, PNLDC1, UBE2T, LHCGR, RNF113A,
TCTN3, IFT27, TTC8, OCA2, FGF17, RAD51, ERCC2, CATIP, PROKR2, OGT, BBS7, GCNA, CYP17A1, SEMA3E, XPO1, TEX11, ZMYND15, FEZF1, WT1, BBS12, IFT74, DUSP6, BRCC3, RSPO1, BBS2,
RBBP7, BBS9, BCL11A, ZPR1, GNAS, DMXL2, SCLT1, MEIOB, MED12, ALMS1, PQBP1, NF1, CHD8, KDM5C, DDX3Y, FBN1, IL1RAPL1, TYMS, CCDC34, TEX15, MSH5, BRIP1, LZTFL1, NR5A1, SNRPN,
CYP11A1, VAMP7, CFTR, CCDC28B, PHF6, NPHP1, SOHLH1, WDPCP, CYP11B1, CDK4, DNHD1, IFT172, BBS4, ZFPM2, PALB2, FSHB, ERCC4, HSPG2, SOX10, FANCD2, CDKN1C, POLA1, TSHB, BRCA1, SLC39A4,
MAP3K1, SPAG17, TEX14, DHX37, UPF3B, TOGARAM1, SCAPER, RPL10L, AKT1, AGA, ANOS1, SIM1, MAP3K7, SLC29A3, FGF8, NSMF, XPC, TAF4B, SRY, SPINK2, MKKS, CLIC2, MKS1, ZSWIM7, MAD2L2,
HS6ST1, THOC2, DNAJC19, ERCC5, KISS1R, LEPR, AXL, NDN, TBC1D20, ZDHHC9, CHD7, PRKAR1A, ERCC3, FANCL, XPA, HSD3B2, RAD51C, WDR11, DAZ1, WWOX, MCM8, POU1F1, LEP, NAA10, DAZ4,
LHX4, FGFR1, RNF212, ARX, CYP19A1, FLRT3, TBC1D7, BBS10, DDB2, USP9Y
